GO term: negative regulation of circadian sleep/wake cycle, wakefulness
Species: Mus musculus
Database: Gene Ontology annotations
Description: Any process that stops, prevents or reduces the frequency, rate or extent of circadian sleep/wake cycle, wakefulness.
Identifier: GO:1904326
Synonyms: down regulation of circadian sleep/wake cycle, wakefulness; down-regulation of circadian sleep/wake cycle, wakefulness; downregulation of circadian sleep/wake cycle, wakefulness
Parent terms: is a regulation of circadian sleep/wake cycle, wakefulness; is a negative regulation of circadian rhythm; is a negative regulation of behavior
Regulates: negatively regulates circadian sleep/wake cycle, wakefulness
Aspect: biological process
Evidence codes: ISO sequence orthology

Genes annotated directly (2):
- Ptger3 (prostaglandin E receptor 3 (subtype EP3)): involved in, ISO
- Ptger4 (prostaglandin E receptor 4 (subtype EP4)): involved in, ISO
